Organism: Homo sapiens
Source: miEAA, miRTarBase mature

microRNAs (2):
hsa-miR-296-3p, hsa-miR-324-5p

microRNA set: BOP1
